Extramedullary Hematopoiesis (disorder)
Homo sapiens, DisGeNET, all sources

UMLS: C2613439
Class: Disease or Syndrome

Score below 0.1, mostly text-mined (52):
- CSF3 (colony stimulating factor 3)
- JAK2 (Janus kinase 2)
- ABCA1 (ATP binding cassette subfamily A member 1)
- CD34 (CD34 molecule)
- IFNG (interferon gamma)
- MPO (myeloperoxidase)
- CXCL12 (C-X-C motif chemokine ligand 12)
- ABCG1 (ATP binding cassette subfamily G member 1)
- BMI1 (BMI1 proto-oncogene, polycomb ring finger)
- CALR (calreticulin)
- RUNX2 (RUNX family transcription factor 2)
- COX8A (cytochrome c oxidase subunit 8A)
- CYP27A1 (cytochrome P450 family 27 subfamily A member 1)
- EPO (erythropoietin)
- ESR1 (estrogen receptor 1)
- FLT1 (fms related receptor tyrosine kinase 1)
- GATA1 (GATA binding protein 1)
- GTS (Gilles de la Tourette syndrome)
- HIF1A (hypoxia inducible factor 1 subunit alpha)
- TLX1 (T cell leukemia homeobox 1)
- IFNAR1 (interferon alpha and beta receptor subunit 1)
- IL2RA (interleukin 2 receptor subunit alpha)
- IL6 (interleukin 6)
- KRAS (KRas proto-oncogene, GTPase)
- LEPR (leptin receptor)
- NPM1 (nucleophosmin 1)
- MAP2K7 (mitogen-activated protein kinase kinase 7)
- PROC (protein C, inactivator of coagulation factors Va and VIIIa)
- RHEBP1 (RHEB pseudogene 1)
- STAT1 (signal transducer and activator of transcription 1)
- TFRC (transferrin receptor)
- TNF (tumor necrosis factor)
- TRAF6 (TNF receptor associated factor 6)
- KDM6A (lysine demethylase 6A)
- VEGFA (vascular endothelial growth factor A)
- VWF (von Willebrand factor)
- CXCR4 (C-X-C motif chemokine receptor 4)
- XPR1 (xenotropic and polytropic retrovirus receptor 1)
- GDF15 (growth differentiation factor 15)
- ZEB2 (zinc finger E-box binding homeobox 2)
- VPS45 (vacuolar protein sorting 45 homolog)
- SETD2 (SET domain containing 2, histone lysine methyltransferase)
- TRNT1 (tRNA nucleotidyl transferase 1)
- IL23A (interleukin 23 subunit alpha)
- TLR9 (toll like receptor 9)
- TET2 (tet methylcytosine dioxygenase 2)
- RBM38 (RNA binding motif protein 38)
- HAMP (hepcidin antimicrobial peptide)
- TSLP (thymic stromal lymphopoietin)
- ERFE (erythroferrone)
- ARID2 (AT-rich interaction domain 2)
- LINC01152 (long independently transcribed non-coding RNA 1152)
